Organism: Homo sapiens
Source: miEAA, GO Annotations indirect mature

microRNAs (76):
hsa-let-7b-5p, hsa-miR-1-3p, hsa-miR-10a-5p, hsa-miR-125b-5p, hsa-miR-129-5p, hsa-miR-1291, hsa-miR-1323, hsa-miR-134-5p, hsa-miR-142-3p, hsa-miR-145-5p, hsa-miR-16-2-3p, hsa-miR-16-5p, hsa-miR-181a-2-3p, hsa-miR-181a-5p, hsa-miR-1825, hsa-miR-186-5p, hsa-miR-192-5p, hsa-miR-195-3p, hsa-miR-199a-5p, hsa-miR-199b-5p, hsa-miR-21-5p, hsa-miR-212-3p, hsa-miR-222-3p, hsa-miR-223-3p, hsa-miR-224-5p,
hsa-miR-23b-3p, hsa-miR-26b-5p, hsa-miR-3167, hsa-miR-3180-5p, hsa-miR-320a-3p, hsa-miR-328-3p, hsa-miR-335-5p, hsa-miR-339-5p, hsa-miR-340-5p, hsa-miR-345-5p, hsa-miR-34b-3p, hsa-miR-361-3p, hsa-miR-369-3p, hsa-miR-374a-5p, hsa-miR-374b-5p, hsa-miR-3941, hsa-miR-4275, hsa-miR-4496, hsa-miR-451a, hsa-miR-4539, hsa-miR-4635, hsa-miR-466, hsa-miR-4672, hsa-miR-4687-5p, hsa-miR-4724-5p,
hsa-miR-487a-3p, hsa-miR-490-3p, hsa-miR-491-3p, hsa-miR-495-3p, hsa-miR-497-3p, hsa-miR-508-5p, hsa-miR-5195-3p, hsa-miR-519c-3p, hsa-miR-520d-5p, hsa-miR-520h, hsa-miR-524-5p, hsa-miR-548o-3p, hsa-miR-5582-3p, hsa-miR-5692b, hsa-miR-5692c, hsa-miR-615-3p, hsa-miR-6768-5p, hsa-miR-6856-3p, hsa-miR-7-5p, hsa-miR-7158-3p, hsa-miR-873-5p, hsa-miR-876-5p, hsa-miR-889-3p, hsa-miR-9-3p, hsa-miR-9-5p,
hsa-miR-98-5p

microRNA set: xenobiotic transport across blood-brain barrier (GO:1990962)
